Set: GOBP_PEPTIDYL_LYSINE_METHYLATION
Species: Mus musculus
Database: MSigDB 2026.2.Mm, GO biological process
Description: peptidyl-lysine methylation
Exact source: GO:0018022

Members (21):
- Camkmt (calmodulin-lysine N-methyltransferase)
- Setd6 (SET domain containing 6)
- Setd2 (SET domain containing 2)
- Mettl21c (methyltransferase 21C, AARS1 lysine)
- Eef2kmt (eukaryotic elongation factor 2 lysine methyltransferase)
- Aspscr1 (ASPSCR1 tether for SLC2A4, UBX domain containing)
- Antkmt (adenine nucleotide translocase lysine methyltransferase)
- Setd7 (SET domain containing (lysine methyltransferase) 7)
- Eef1akmt2 (EEF1A lysine methyltransferase 2)
- Atpsckmt (ATP synthase C subunit lysine N-methyltransferase)
- Mettl18 (methyltransferase like 18)
- Eef1akmt3 (EEF1A lysine methyltransferase 3)
- Smyd2 (SET and MYND domain containing 2)
- Wdr5 (WD repeat domain 5)
- Ehmt1 (euchromatic histone methyltransferase 1)
- Kmt2a (lysine (K)-specific methyltransferase 2A)
- Vcp (valosin containing protein)
- Kmt5a (lysine methyltransferase 5A)
- Eef1akmt1 (EEF1A alpha lysine methyltransferase 1)
- Ehmt2 (euchromatic histone lysine N-methyltransferase 2)
- Vcpkmt (valosin containing protein lysine (K) methyltransferase)
